Organism: Caenorhabditis elegans
Source: WormEnrichr library RNAi Phenotypes WormBase 2018
Set type: genes associated with a phenotype

Genes (10):
clec-78 thn-3 hlh-30 thn-1 thn-2 irg-5 drd-50 bus-1 F53A9.8 C50F4.8

Gene set: bacterially unswollen WBPhenotype:0001413
